# negative regulation of epidermal growth factor receptor signaling pathway

Organism: Bos taurus
Source: Gene Ontology annotations
Aspect: biological process
Evidence codes: IBA biological aspect of ancestor; IEA electronic annotation; ISS sequence or structural similarity

Any process that stops, prevents, or reduces the frequency, rate or extent of epidermal growth factor receptor signaling pathway activity.

Genes annotated directly (2):
- ZFYVE28 (zinc finger FYVE-type containing 28): involved in, IBA; IEA
- RNF126 (ring finger protein 126): involved in, ISS

Genes annotated directly: involved in, IBA (5):
SPRED1, SPRED3, SPRY1, SPRY2, SPRY4

Genes annotated directly: involved in, IEA (8):
- CBL (Cbl proto-oncogene)
- EGFR (epidermal growth factor receptor)
- ITGA1 (integrin subunit alpha 1)
- LOC786363 (tumor susceptibility gene 101 protein)
- MVP (major vault protein)
- NUP62 (nucleoporin 62)
- PTPN2 (protein tyrosine phosphatase non-receptor type 2)
- PTPRJ (protein tyrosine phosphatase receptor type J)

Further genes annotated to more specific terms (3):
SOCS4, SOCS5, ZGPAT

Identifier: GO:0042059
Synonyms: down regulation of epidermal growth factor receptor signaling pathway; down-regulation of epidermal growth factor receptor signaling pathway; downregulation of epidermal growth factor receptor signaling pathway; negative regulation of EGF receptor signaling pathway; negative regulation of EGF receptor signalling pathway; negative regulation of EGFR signaling pathway
Parent terms: is a regulation of epidermal growth factor receptor signaling pathway; is a negative regulation of ERBB signaling pathway
Regulates: negatively regulates epidermal growth factor receptor signaling pathway
Child terms with annotated genes: negative regulation of epidermal growth factor-activated receptor activity (3)
